Set: TNKS2
Species: Homo sapiens
Database: Enrichr library BioPlex 2017
Set type: proteins that physically interact with the named protein or belong to its complex
Resource: http://bioplex.hms.harvard.edu/

Genes (16):
RNF166 AP2M1 ZNRD2 MAPK8IP3 SH3BP5L CHD1L TERF1 FAM117B NANOS2 LRP1 CELF5 GMDS EPN3 HIF1AN BABAM1 SLC35A5
